Organism: Homo sapiens
Source: DisGeNET, all sources
Class: Disease or Syndrome

Score below 0.1, mostly text-mined (38):
TNFSF10 CASP8 EPHB2 IFNB1 IRF3 MAPK1 CASP3 CYP1A2 CYP2C9 CYP2D6 CYP3A4 EIF2S1 IFNA1 IFNA13 IFNAR1 IRF5 MCL1 MAPK3 MAPK8 MAPK9 MAP2K7 PTCH1 PLAAT4 RELA SIAH1
STAT1 SYT1 TFRC VIM CH25H NCR1 HDAC9 ATG13 TRIM29 CD274 GORASP1 WNK1 MTG1

Disease: Reoviridae Infections
UMLS: C0035112
